# late endosome

Organism: Caenorhabditis elegans
Source: Gene Ontology annotations
Aspect: cellular component
Evidence codes: EXP inferred from experiment; IBA biological aspect of ancestor; IDA direct assay; IEA electronic annotation; ISS sequence or structural similarity

A prelysosomal endocytic organelle differentiated from early endosomes by lower lumenal pH and different protein composition. Late endosomes are more spherical than early endosomes and are mostly juxtanuclear, being concentrated near the microtubule organizing center.

Genes annotated directly (17):
- C18F10.7 (ANK_REP_REGION domain-containing protein;Ankyrin repeat domain-containing protein): is active in, IBA | located in, IEA
- gna-2 (glucosamine-phosphate N-acetyltransferase): located in, ISS PMID:15105376
- gop-1 (Protein CLEC16A homolog): colocalizes with, IBA
- hmt-1 (Heavy metal tolerance factor 1): located in, IDA PMID:31053883; IEA
- kcmf-1 (Drought induced 19 protein type zinc-binding domain-containing protein;E3 ubiquitin-protein ligase kcmf-1;zf-Di19 domain-containing protein): located in, ISS; IEA
- ncr-1 (NPC intracellular cholesterol transporter 1 homolog 1): located in, ISS PMID:9990080
- plr-1 (putative E3 ubiquitin-protein ligase plr-1): located in, IDA PMID:24401370; IEA
- rab-7 (Ras-related protein Rab-7a): is active in, IBA | located in, IDA PMID:19915558
- rme-8 (J domain-containing protein): located in, IDA PMID:16179350
- sid-5 (Systemic RNA interference defective protein 5): located in, IDA PMID:22981770; IEA
- sorf-1 (Suppressor of organelle fusion 1): located in, IDA PMID:26783301; IEA
- sorf-2 (Suppressor of organelle fusion 2): is active in, IBA | located in, IDA PMID:26783301; IEA
- spe-39 (Spermatogenesis-defective protein 39): located in, ISS; IEA
- tat-1 (Phospholipid-transporting ATPase tat-1): located in, IDA PMID:18939953
- tbc-2 (PH domain-containing protein): located in, IDA PMID:20462958
- vps-33.1 (Vacuolar protein sorting-associated protein 33A): located in, EXP PMID:25273556; EXP PMID:27558849; IEA
- vps-39 (CNH domain-containing protein;Vacuolar protein sorting-associated protein 39 homolog): located in, ISS; IEA

Genes annotated directly: located in, IEA (5):
- cup-14 (RUN domain-containing protein;Rubicon Homology domain-containing protein)
- Y43F8C.11 (G_PROTEIN_RECEP_F1_2 domain-containing protein)
- aex-6 (small monomeric GTPase)
- vps-32.1 (Charged multivesicular body protein 4b)
- F54G2.1 (BAI1-associated protein 3)

Genes annotated directly: is active in, IBA (8):
- cln-3.1 (Battenin)
- cln-3.2 (Battenin)
- ril-2 (RNAi-Induced Longevity)
- snx-14 (Sorting nexin-12)
- vps-15 (non-specific serine/threonine protein kinase)
- vps-35 (Vacuolar protein sorting-associated protein 35)
- vps-41 (Vacuolar protein sorting-associated protein 41 homolog)
- vps-8 (Vacuolar protein sorting-associated protein 8 central domain-containing protein;Vps8 domain-containing protein)

Further genes annotated to more specific terms (49):
- Y50D4A.4 (Mic1 domain-containing protein)
- chmp-7 (CHMP7 winged helix domain-containing protein)
- vps-24 (Charged multivesicular body protein 3)
- vha-5 (V-type proton ATPase 116 kDa subunit a 2)
- mig-14 (Protein wntless homolog)
- lmp-1 (LAMP family protein lmp-1)
- Y87G2A.19 (LITAF domain-containing protein)
- vps-11 (Vacuolar protein sorting-associated protein 11 homolog)
- tag-340 (START domain-containing protein)
- F13H10.3 (Amino acid transporter transmembrane domain-containing protein;Sodium-coupled neutral amino acid transporter 9 homolog)
- Y37D8A.6 (LITAF domain-containing protein)
- marc-4 (RING-CH-type domain-containing protein)
- R12C12.5 (Charged multivesicular body protein 4b)
- Y37D8A.26 (LITAF domain-containing protein)
- vps-16 (Vacuolar protein sorting-associated protein 16 homolog)
- vps-20 (Charged multivesicular body protein 6)
- bus-6 (Phosphatidylinositol-4,5-bisphosphate 4-phosphatase)
- vps-18 (Vacuolar protein sorting-associated protein 18 homolog)
- lmp-2 (Lysosome-associated membrane glycoprotein 5)
- alx-1 (Apoptosis-linked gene 2-interacting protein X 1)
- tsp-12 (Tetraspanin-12)
- tsp-14 (Tetraspanin-14)
- ilys-3 (Invertebrate-type lysozyme 3)
- F36G3.3 (LITAF domain-containing protein)
- vps-36 (Vacuolar protein-sorting-associated protein 36)
- did-2 (Charged multivesicular body protein 1b)
- ccz-1 (Vacuolar fusion protein CCZ1 homolog)
- vps-37 (VPS37 C-terminal domain-containing protein)
- C01A2.4 (Charged multivesicular body protein 2b)
- Y41C4A.11 (LITAF domain-containing protein)
- B0348.2 (LITAF domain-containing protein)
- vps-2 (Charged multivesicular body protein 2a)
- Y40H7A.11 (LITAF domain-containing protein)
- sand-1 (Vacuolar fusion protein MON1 homolog)
- C08E8.1 (LITAF domain-containing protein)
- Y37D8A.8 (LITAF domain-containing protein)
- pipp-4P (Phosphatidylinositol-4,5-bisphosphate 4-phosphatase)
- obr-4 (Oxysterol-binding protein)
- Y87G2A.18 (LITAF domain-containing protein)
- F16F9.1 (LITAF domain-containing protein)
- Y22D7AL.15 (LITAF domain-containing protein)
- strl-1 (START domain-containing protein;Steroidogenic acute regulatory-like protein 1)
- marc-5 (RING-CH-type domain-containing protein)
- B0348.1 (LITAF domain-containing protein)
- vps-60 (Charged multivesicular body protein 5)
- vps-4 (vesicle-fusing ATPase)
- rab-10 (Ras-related protein Rab-10)
- vps-33.2 (Vacuolar protein sorting-associated protein 33B)
- mvb-12 (Multivesicular body subunit 12A)

Identifier: GO:0005770
Synonyms: prevacuolar compartment
Parent terms: is a endosome
Child terms with annotated genes: multivesicular body (11); late endosome membrane (43); late endosome lumen (3); Mon1-Ccz1 complex (3)
